# FGF9

Organism: Homo sapiens
Source: Harmonizome dataset Pathway Commons Protein-Protein Interactions
Set type: interacting protein
Association: protein-protein associations from low-throughput or high-throughput protein-protein interaction data
Measurement: association by data aggregation

fibroblast growth factor 9. The protein encoded by this gene is a member of the fibroblast growth factor (FGF) family. FGF family members possess broad mitogenic and cell survival activities, and are involved in a variety of biological processes, including embryonic development, cell growth, morphogenesis, tissue repair, tumor growth and invasion. This protein was isolated as a secreted factor that exhibits a growth-stimulating effect on cultured glial cells. In nervous system, this protein is produced mainly by neurons and may be important for glial cell development. Expression of the mouse homolog of this gene was found to be dependent on Sonic hedgehog (Shh) signaling. Mice lacking the homolog gene displayed a male-to-female sex reversal phenotype, which suggested a role in testicular embryogenesis. [provided by RefSeq, Jul 2008] (NCBI Entrez Gene Database, 2254)

Genes (146):
ABI1, ABI2, AKT1, AKT2, AKT3, AXL, B2M, BAIAP2, BCR, BRK1, BTC, BTK, CD19, CD247, CD28, CD3G, CD80, CD86, CDC37, CEP43, CNTRL, CPSF6, CUX1, CYFIP2, EGF,
EGFR, ERBB2, ERBB3, ERBB4, EREG, FCGR1A, FCGR2A, FCGR3A, FGF19, FGFR1, FGFR1OP2, FGFR2, FGFR3, FGFR4, FRS2, FRS3, FYN, GAB1, GAB2, GNB1, GNB2, GNB3, GNB4, GNB5, GNG10,
GNG11, GNG12, GNG13, GNG2, GNG3, GNG4, GNG5, GNG7, GNG8, GNGT1, GNGT2, GRAP2, GRB2, HBEGF, HLA-E, HRAS, HSP90AA1, IGHG1, IGHG2, IGHG3, IGHG4, IGKC, IGKV1-5, IGKV4-1, IGLC1,
IGLC2, IGLC3, IGLC6, IRS1, IRS2, ITK, KDR, KIT, KITLG, KL, KLB, KLRC2, KLRD1, KLRK1, KRAS, LAT, LAT2, LCK, LCP2, LRRFIP1, MAPK1, MAPK3, MYO18A, NCKAP1, NRAS,
NRG1, NRG2, NRG3, NRG4, PDGFA, PDGFB, PDGFRA, PDGFRB, PDPK1, PIK3AP1, PIK3CA, PIK3CB, PIK3CD, PIK3CG, PIK3R1, PIK3R2, PIK3R3, PIK3R5, PIK3R6, PIP5K1A, PIP5K1B, PIP5K1C, PLCG1, PLCG2, PTPN11,
RAC1, RHOA, SH2D2A, SHC1, SOS1, SRC, SYK, TEC, TRAT1, TREM2, TRIM24, TXK, TYROBP, VAV1, VAV2, VAV3, VEGFA, WASF1, WASF2, WASF3, ZMYM2

Link: http://www.ncbi.nlm.nih.gov/gene/2254
